Set: Myofibroblast cell - Lymph Node
Species: Homo sapiens
Database: Enrichr library HuBMAP ASCTplusB augmented 2022
Set type: marker genes of a cell type
Resource: https://hubmapconsortium.github.io/ccf-asct-reporter/

Genes (103):
ABCA8, ACE, ACKR1, ACVRL1, ADAMTS2, ADAMTSL2, ADCY4, ADH1B, ANTXR2, APOE, ARHGEF15, ARRDC2, BST1, C7, CALCRL, CALHM5, CFI, CNN1, COL15A1, CPXM2, CSGALNACT2, DAAM2, DCN, DES, DIPK2B,
DOC2B, EEF1A1, EEF1B2, EEF1D, ELN, EMCN, EXOC3L2, FABP4, FAM110D, FGD5, FTL, GALNT15, GGT5, GPR4, HLA-B, HLA-C, HSPB7, IGBP1, INMT, IRAG1, ITGA11, ITIH5, ITM2B, JAM2, LILRB5,
LITAF, MGP, MGST3, MSRB3, MYH11, NAGK, NPC2, PALM, PBXIP1, PDLIM3, PFDN5, PGM5, PLA2R1, PLEKHO1, PLIN2, PNRC1, PODN, PRCP, PRELP, PREX1, RHOJ, RNASET2, RPL10, RPL19, RPL27A,
RPL30, RPL31, RPL34, RPL41, RPL7, RPS11, RPS14, RPS15A, RPS20, RPS25, RPS27A, RPS29, RPS3A, SCARF1, SEPTIN4, SERINC1, SH3GLB1, SLIT3, STOM, SYNPO2, TGFB1I1, TIE1, TMEM119, TPT1, UBA52,
VIM, ZFP36, ZFP36L2
